Organism: Homo sapiens
Source: miEAA, GO Annotations indirect mature

microRNAs (4):
- hsa-miR-22-3p
- hsa-miR-215-5p
- hsa-miR-34a-5p
- hsa-miR-192-5p

microRNA set: regulation of gamma-delta T cell differentiation (GO:0045586)
